Organism: Homo sapiens
Source: miEAA, GO Annotations indirect mature

microRNAs (890):
hsa-miR-1343-5p, hsa-miR-200a-3p, hsa-miR-4675, hsa-miR-1293, hsa-miR-92a-2-5p, hsa-miR-4458, hsa-miR-887-5p, hsa-miR-1260b, hsa-miR-3613-5p, hsa-miR-4646-3p, hsa-miR-320d, hsa-miR-4690-5p, hsa-miR-124-3p, hsa-miR-3191-3p, hsa-miR-662, hsa-miR-548j-3p, hsa-miR-4649-3p, hsa-miR-6885-5p, hsa-miR-376a-2-5p, hsa-miR-6795-3p, hsa-miR-4761-3p, hsa-miR-221-5p, hsa-miR-6870-3p, hsa-miR-143-5p, hsa-miR-6783-5p,
hsa-miR-6807-5p, hsa-miR-665, hsa-miR-6768-5p, hsa-miR-367-5p, hsa-miR-1273h-5p, hsa-miR-761, hsa-miR-6788-5p, hsa-miR-378a-3p, hsa-miR-4698, hsa-miR-5087, hsa-miR-548x-3p, hsa-miR-519b-3p, hsa-miR-6730-5p, hsa-miR-4665-5p, hsa-miR-4524a-3p, hsa-miR-215-3p, hsa-miR-6779-5p, hsa-miR-6736-3p, hsa-miR-432-3p, hsa-miR-7847-3p, hsa-miR-6876-5p, hsa-miR-382-5p, hsa-miR-185-5p, hsa-miR-3187-3p, hsa-miR-6873-5p,
hsa-miR-4323, hsa-miR-3175, hsa-miR-4640-5p, hsa-miR-8065, hsa-miR-186-5p, hsa-miR-8063, hsa-miR-4476, hsa-miR-548ae-3p, hsa-miR-199a-3p, hsa-miR-548ah-3p, hsa-miR-4316, hsa-miR-548aa, hsa-miR-8081, hsa-miR-548h-3p, hsa-miR-520f-5p, hsa-miR-619-3p, hsa-miR-23b-3p, hsa-miR-329-5p, hsa-miR-362-3p, hsa-miR-410-3p, hsa-miR-6870-5p, hsa-miR-6831-5p, hsa-miR-1827, hsa-miR-3176, hsa-miR-1185-1-3p,
hsa-miR-373-5p, hsa-miR-6891-5p, hsa-miR-9-5p, hsa-miR-7843-5p, hsa-miR-4731-5p, hsa-miR-4714-5p, hsa-miR-892c-3p, hsa-miR-570-3p, hsa-miR-4635, hsa-miR-139-3p, hsa-miR-1182, hsa-miR-6828-5p, hsa-miR-4328, hsa-miR-4773, hsa-miR-4422, hsa-miR-450a-1-3p, hsa-miR-135a-3p, hsa-miR-32-5p, hsa-miR-3667-3p, hsa-miR-4719, hsa-miR-5010-5p, hsa-miR-4478, hsa-miR-4518, hsa-miR-939-5p, hsa-miR-6771-3p,
hsa-miR-4287, hsa-miR-325, hsa-miR-4463, hsa-miR-3613-3p, hsa-miR-4270, hsa-miR-4490, hsa-miR-329-3p, hsa-miR-455-3p, hsa-let-7g-5p, hsa-miR-6746-5p, hsa-miR-6859-5p, hsa-miR-3529-3p, hsa-miR-4303, hsa-miR-498-5p, hsa-miR-424-5p, hsa-miR-4768-3p, hsa-miR-135b-3p, hsa-miR-520e-3p, hsa-miR-4263, hsa-miR-1277-5p, hsa-miR-4279, hsa-miR-6808-3p, hsa-miR-33a-5p, hsa-miR-4740-3p, hsa-miR-6074,
hsa-let-7i-5p, hsa-miR-4294, hsa-miR-4652-3p, hsa-miR-885-3p, hsa-miR-7160-5p, hsa-miR-1976, hsa-miR-558, hsa-miR-107, hsa-miR-4446-5p, hsa-miR-3529-5p, hsa-miR-6780a-5p, hsa-miR-19b-3p, hsa-miR-4485-5p, hsa-miR-4735-5p, hsa-miR-4789-3p, hsa-miR-1-3p, hsa-miR-744-5p, hsa-miR-302a-5p, hsa-miR-891a-3p, hsa-miR-6856-5p, hsa-miR-524-5p, hsa-miR-494-3p, hsa-miR-18a-3p, hsa-miR-30e-3p, hsa-miR-6743-5p,
hsa-miR-1233-5p, hsa-miR-600, hsa-miR-7153-5p, hsa-miR-15a-5p, hsa-miR-4723-3p, hsa-miR-4733-3p, hsa-miR-548ap-3p, hsa-miR-7109-5p, hsa-miR-92b-5p, hsa-miR-4747-5p, hsa-miR-203a-5p, hsa-miR-210-3p, hsa-miR-218-5p, hsa-miR-524-3p, hsa-miR-484, hsa-miR-4795-3p, hsa-miR-4480, hsa-miR-6810-5p, hsa-miR-382-3p, hsa-miR-4695-3p, hsa-miR-4676-3p, hsa-miR-26a-5p, hsa-miR-5196-5p, hsa-miR-6817-3p, hsa-miR-30c-5p,
hsa-miR-6081, hsa-miR-6769b-3p, hsa-miR-4258, hsa-miR-650, hsa-miR-4667-3p, hsa-miR-30d-5p, hsa-miR-4659b-3p, hsa-miR-627-5p, hsa-miR-380-3p, hsa-miR-206, hsa-miR-613, hsa-miR-5703, hsa-miR-3913-5p, hsa-miR-4722-3p, hsa-miR-564, hsa-miR-4265, hsa-miR-3681-3p, hsa-miR-4725-3p, hsa-miR-3934-5p, hsa-miR-4726-3p, hsa-miR-6868-5p, hsa-miR-646, hsa-miR-6501-5p, hsa-miR-6133, hsa-miR-30e-5p,
hsa-miR-3188, hsa-miR-5692c, hsa-miR-6879-3p, hsa-miR-4799-3p, hsa-miR-4327, hsa-miR-562, hsa-miR-20a-5p, hsa-miR-139-5p, hsa-miR-99a-5p, hsa-miR-591, hsa-miR-4451, hsa-miR-526b-3p, hsa-miR-4446-3p, hsa-miR-6721-5p, hsa-miR-5685, hsa-miR-92b-3p, hsa-miR-3622a-5p, hsa-miR-224-5p, hsa-miR-6511a-5p, hsa-miR-6890-3p, hsa-miR-4705, hsa-miR-204-5p, hsa-miR-4750-3p, hsa-miR-1267, hsa-miR-4434,
hsa-miR-379-5p, hsa-miR-3691-3p, hsa-let-7c-5p, hsa-miR-4720-5p, hsa-miR-506-3p, hsa-miR-6864-3p, hsa-miR-4689, hsa-miR-548d-3p, hsa-miR-6818-3p, hsa-miR-141-3p, hsa-miR-6825-5p, hsa-miR-29c-3p, hsa-miR-544a, hsa-miR-1228-3p, hsa-miR-620, hsa-miR-1183, hsa-miR-6789-3p, hsa-miR-190a-3p, hsa-miR-6128, hsa-miR-21-5p, hsa-miR-6836-3p, hsa-let-7e-5p, hsa-miR-4659a-3p, hsa-miR-3688-5p, hsa-miR-19a-5p,
hsa-miR-29b-3p, hsa-miR-149-3p, hsa-miR-3929, hsa-miR-6778-3p, hsa-miR-4423-5p, hsa-miR-4483, hsa-miR-6883-5p, hsa-miR-7158-3p, hsa-miR-4531, hsa-miR-31-5p, hsa-miR-6764-5p, hsa-miR-6887-3p, hsa-miR-4789-5p, hsa-miR-3129-3p, hsa-let-7a-2-3p, hsa-miR-192-3p, hsa-miR-425-5p, hsa-miR-216a-3p, hsa-miR-548ac, hsa-miR-5583-5p, hsa-miR-541-5p, hsa-miR-1304-3p, hsa-miR-3714, hsa-miR-196a-3p, hsa-miR-924,
hsa-miR-4651, hsa-miR-6840-3p, hsa-miR-582-5p, hsa-miR-6792-3p, hsa-let-7f-5p, hsa-miR-7114-3p, hsa-miR-2054, hsa-miR-6510-3p, hsa-miR-548t-3p, hsa-miR-4502, hsa-miR-4296, hsa-miR-19b-2-5p, hsa-miR-670-5p, hsa-miR-4803, hsa-miR-6734-3p, hsa-miR-125b-5p, hsa-miR-4488, hsa-miR-507, hsa-miR-4683, hsa-miR-223-3p, hsa-miR-17-3p, hsa-miR-1270, hsa-miR-490-3p, hsa-miR-452-5p, hsa-miR-4703-5p,
hsa-miR-125b-2-3p, hsa-miR-6747-3p, hsa-miR-1909-3p, hsa-miR-640, hsa-miR-548aj-3p, hsa-miR-493-5p, hsa-miR-4436b-3p, hsa-miR-215-5p, hsa-miR-576-5p, hsa-miR-5692a, hsa-miR-9-3p, hsa-miR-191-3p, hsa-miR-6834-5p, hsa-miR-7854-3p, hsa-miR-335-3p, hsa-miR-197-3p, hsa-miR-605-3p, hsa-miR-34a-5p, hsa-miR-4742-5p, hsa-miR-4311, hsa-miR-6131, hsa-miR-2355-3p, hsa-miR-641, hsa-miR-144-3p, hsa-miR-3150b-3p,
hsa-miR-1184, hsa-miR-3612, hsa-miR-4519, hsa-miR-3173-3p, hsa-miR-6785-5p, hsa-miR-605-5p, hsa-miR-519d-3p, hsa-miR-8066, hsa-miR-3927-3p, hsa-miR-5006-3p, hsa-miR-200a-5p, hsa-miR-6507-3p, hsa-miR-6795-5p, hsa-miR-6499-3p, hsa-miR-7-5p, hsa-miR-548ah-5p, hsa-miR-6794-3p, hsa-miR-6086, hsa-miR-623, hsa-miR-548s, hsa-miR-25-3p, hsa-miR-7973, hsa-miR-588, hsa-miR-3182, hsa-miR-302e,
hsa-miR-3609, hsa-miR-199a-5p, hsa-miR-1305, hsa-miR-6079, hsa-miR-6513-5p, hsa-miR-6759-3p, hsa-miR-20b-3p, hsa-miR-6745, hsa-miR-4728-5p, hsa-miR-5691, hsa-miR-6751-5p, hsa-miR-6763-5p, hsa-miR-516b-3p, hsa-miR-4755-3p, hsa-miR-203b-3p, hsa-miR-4802-3p, hsa-miR-3975, hsa-miR-6132, hsa-miR-4722-5p, hsa-miR-3664-5p, hsa-miR-4284, hsa-miR-377-5p, hsa-miR-138-2-3p, hsa-miR-3686, hsa-miR-6769b-5p,
hsa-miR-5088-3p, hsa-miR-126-5p, hsa-miR-3649, hsa-miR-514a-5p, hsa-miR-4642, hsa-miR-6754-5p, hsa-miR-500a-5p, hsa-miR-373-3p, hsa-miR-378b, hsa-miR-491-5p, hsa-miR-626, hsa-miR-8073, hsa-miR-92a-3p, hsa-miR-378i, hsa-miR-422a, hsa-miR-5589-5p, hsa-miR-6735-5p, hsa-miR-2052, hsa-miR-378e, hsa-miR-4641, hsa-miR-196a-5p, hsa-miR-3664-3p, hsa-miR-208b-5p, hsa-miR-8085, hsa-miR-4267,
hsa-miR-1226-5p, hsa-miR-326, hsa-miR-6756-5p, hsa-miR-5190, hsa-miR-3976, hsa-miR-1185-2-3p, hsa-miR-3908, hsa-miR-548z, hsa-miR-3194-3p, hsa-miR-3672, hsa-miR-579-3p, hsa-miR-6876-3p, hsa-miR-4772-3p, hsa-miR-5702, hsa-miR-17-5p, hsa-miR-6803-5p, hsa-miR-4666a-3p, hsa-miR-302a-3p, hsa-miR-3943, hsa-miR-495-5p, hsa-let-7f-2-3p, hsa-miR-6884-5p, hsa-miR-4260, hsa-miR-4660, hsa-miR-5572,
hsa-miR-5093, hsa-miR-219b-3p, hsa-miR-5006-5p, hsa-miR-485-3p, hsa-miR-5584-5p, hsa-miR-3125, hsa-miR-5586-5p, hsa-let-7d-5p, hsa-miR-449b-5p, hsa-miR-302c-3p, hsa-miR-142-3p, hsa-miR-4695-5p, hsa-miR-93-3p, hsa-miR-4252, hsa-miR-134-3p, hsa-miR-548n, hsa-miR-6727-3p, hsa-miR-6867-5p, hsa-miR-15b-5p, hsa-miR-3689a-3p, hsa-miR-4524b-3p, hsa-let-7a-5p, hsa-miR-3614-5p, hsa-miR-3190-3p, hsa-miR-601,
hsa-miR-3163, hsa-miR-4784, hsa-miR-4664-5p, hsa-miR-6749-3p, hsa-miR-7110-3p, hsa-miR-6738-3p, hsa-miR-324-3p, hsa-miR-4693-5p, hsa-miR-18a-5p, hsa-miR-20b-5p, hsa-miR-29a-3p, hsa-miR-6165, hsa-miR-4517, hsa-miR-3617-5p, hsa-miR-6893-5p, hsa-miR-4648, hsa-miR-146b-5p, hsa-miR-1200, hsa-miR-6769a-3p, hsa-miR-5681a, hsa-miR-203a-3p, hsa-miR-4289, hsa-miR-937-5p, hsa-miR-6734-5p, hsa-miR-345-3p,
hsa-miR-6879-5p, hsa-miR-302f, hsa-miR-371b-5p, hsa-miR-8070, hsa-miR-195-5p, hsa-miR-628-5p, hsa-miR-4688, hsa-miR-26b-5p, hsa-miR-193b-3p, hsa-miR-563, hsa-miR-6833-5p, hsa-miR-548am-3p, hsa-miR-106a-5p, hsa-miR-6724-5p, hsa-miR-4690-3p, hsa-miR-7844-5p, hsa-miR-6852-3p, hsa-miR-7111-5p, hsa-miR-6889-5p, hsa-let-7i-3p, hsa-miR-660-3p, hsa-miR-3674, hsa-miR-3619-3p, hsa-miR-5571-5p, hsa-miR-211-3p,
hsa-miR-6856-3p, hsa-miR-212-3p, hsa-miR-6841-3p, hsa-miR-1287-5p, hsa-miR-6791-3p, hsa-miR-575, hsa-miR-4668-5p, hsa-miR-513b-5p, hsa-miR-4776-5p, hsa-miR-6819-5p, hsa-miR-1205, hsa-miR-520a-3p, hsa-miR-130b-3p, hsa-miR-4663, hsa-miR-516a-3p, hsa-miR-5698, hsa-miR-4691-5p, hsa-miR-8485, hsa-miR-3973, hsa-miR-3923, hsa-miR-765, hsa-miR-219a-2-3p, hsa-miR-181c-5p, hsa-miR-3941, hsa-miR-4723-5p,
hsa-miR-4743-3p, hsa-miR-583, hsa-miR-371a-5p, hsa-miR-4533, hsa-miR-6838-5p, hsa-miR-525-3p, hsa-miR-378d, hsa-miR-628-3p, hsa-miR-6769a-5p, hsa-miR-3158-3p, hsa-miR-3153, hsa-miR-1252-3p, hsa-miR-7113-5p, hsa-miR-3151-5p, hsa-miR-450b-5p, hsa-miR-512-5p, hsa-miR-409-3p, hsa-miR-4711-3p, hsa-miR-181b-5p, hsa-miR-429, hsa-miR-8077, hsa-miR-1910-3p, hsa-miR-1226-3p, hsa-miR-4526, hsa-miR-603,
hsa-miR-4282, hsa-miR-3663-5p, hsa-miR-6858-5p, hsa-miR-3909, hsa-miR-6737-5p, hsa-miR-4318, hsa-miR-4433a-3p, hsa-miR-4435, hsa-miR-3150a-3p, hsa-miR-10b-5p, hsa-miR-1178-5p, hsa-miR-7162-3p, hsa-miR-216a-5p, hsa-miR-181a-5p, hsa-miR-98-5p, hsa-miR-4322, hsa-miR-221-3p, hsa-miR-1180-5p, hsa-miR-140-3p, hsa-miR-3202, hsa-miR-4441, hsa-miR-6508-3p, hsa-miR-5693, hsa-miR-488-5p, hsa-miR-3972,
hsa-miR-611, hsa-miR-7111-3p, hsa-miR-497-5p, hsa-miR-664a-3p, hsa-miR-219a-1-3p, hsa-miR-6773-5p, hsa-miR-4429, hsa-miR-6887-5p, hsa-miR-5092, hsa-miR-1237-5p, hsa-miR-3916, hsa-miR-6750-5p, hsa-miR-149-5p, hsa-miR-608, hsa-miR-106b-5p, hsa-miR-4271, hsa-miR-493-3p, hsa-miR-33b-5p, hsa-miR-6773-3p, hsa-miR-30b-3p, hsa-miR-6875-3p, hsa-miR-100-5p, hsa-miR-320a-3p, hsa-miR-4656, hsa-miR-520c-3p,
hsa-miR-125a-5p, hsa-miR-4708-3p, hsa-miR-3128, hsa-miR-4632-5p, hsa-miR-6731-5p, hsa-miR-4676-5p, hsa-miR-205-5p, hsa-miR-145-5p, hsa-miR-4742-3p, hsa-miR-1303, hsa-miR-548aq-3p, hsa-miR-5583-3p, hsa-miR-1275, hsa-let-7g-3p, hsa-miR-4500, hsa-miR-378f, hsa-miR-9500, hsa-miR-380-5p, hsa-miR-5590-3p, hsa-miR-3912-3p, hsa-miR-3122, hsa-miR-4520-5p, hsa-miR-6799-5p, hsa-miR-548an, hsa-miR-3910,
hsa-miR-34c-3p, hsa-miR-129-5p, hsa-miR-6772-5p, hsa-miR-6767-3p, hsa-miR-6812-5p, hsa-miR-7155-5p, hsa-miR-4324, hsa-miR-7977, hsa-miR-3126-3p, hsa-miR-5692b, hsa-miR-3942-5p, hsa-miR-101-3p, hsa-miR-1295a, hsa-miR-4748, hsa-miR-5195-3p, hsa-miR-19b-1-5p, hsa-miR-544b, hsa-miR-876-3p, hsa-miR-557, hsa-miR-4721, hsa-miR-4464, hsa-miR-128-3p, hsa-miR-1247-3p, hsa-miR-142-5p, hsa-miR-6758-5p,
hsa-miR-4472, hsa-miR-505-3p, hsa-miR-4793-3p, hsa-miR-3177-5p, hsa-miR-4684-5p, hsa-miR-520b-3p, hsa-miR-214-3p, hsa-miR-449a, hsa-miR-4769-5p, hsa-miR-651-3p, hsa-miR-3154, hsa-miR-4319, hsa-miR-342-5p, hsa-miR-7853-5p, hsa-miR-1294, hsa-miR-6733-5p, hsa-miR-6787-3p, hsa-miR-6759-5p, hsa-miR-34b-3p, hsa-miR-8055, hsa-miR-4306, hsa-miR-3131, hsa-miR-103a-3p, hsa-miR-6823-5p, hsa-miR-6836-5p,
hsa-miR-208a-5p, hsa-miR-3944-5p, hsa-miR-571, hsa-miR-6752-3p, hsa-miR-520d-3p, hsa-miR-539-5p, hsa-miR-520g-3p, hsa-miR-873-5p, hsa-miR-539-3p, hsa-miR-6814-5p, hsa-miR-671-5p, hsa-miR-616-5p, hsa-miR-576-3p, hsa-miR-421, hsa-miR-3680-3p, hsa-miR-3152-5p, hsa-miR-758-3p, hsa-miR-4493, hsa-miR-372-5p, hsa-miR-5696, hsa-miR-4694-3p, hsa-miR-520h, hsa-miR-6777-5p, hsa-miR-4494, hsa-miR-1251-3p,
hsa-miR-6808-5p, hsa-miR-548bb-3p, hsa-miR-874-3p, hsa-miR-296-3p, hsa-miR-4774-5p, hsa-miR-3618, hsa-miR-383-3p, hsa-miR-6516-5p, hsa-miR-328-5p, hsa-miR-4504, hsa-miR-4701-5p, hsa-miR-4741, hsa-miR-200b-5p, hsa-miR-5010-3p, hsa-miR-1915-3p, hsa-miR-6747-5p, hsa-miR-1252-5p, hsa-miR-5193, hsa-miR-676-3p, hsa-miR-2681-5p, hsa-miR-519a-3p, hsa-miR-363-5p, hsa-miR-4325, hsa-miR-7-2-3p, hsa-miR-4726-5p,
hsa-miR-3158-5p, hsa-miR-1266-5p, hsa-miR-4778-5p, hsa-miR-940, hsa-miR-105-5p, hsa-miR-3140-5p, hsa-miR-181a-2-3p, hsa-miR-151b, hsa-miR-552-3p, hsa-miR-483-5p, hsa-miR-6878-5p, hsa-miR-320b, hsa-miR-5008-5p, hsa-miR-432-5p, hsa-miR-3616-3p, hsa-miR-30b-5p, hsa-miR-30c-2-3p, hsa-miR-590-3p, hsa-miR-7162-5p, hsa-miR-6739-5p, hsa-miR-3689b-3p, hsa-miR-1290, hsa-miR-3185, hsa-miR-3924, hsa-miR-302b-3p,
hsa-miR-7850-5p, hsa-miR-1256, hsa-miR-4477a, hsa-miR-3160-3p, hsa-miR-6830-5p, hsa-miR-877-3p, hsa-miR-302d-3p, hsa-miR-7-1-3p, hsa-miR-106b-3p, hsa-miR-127-5p, hsa-miR-30c-1-3p, hsa-miR-4447, hsa-miR-93-5p, hsa-miR-378a-5p, hsa-miR-6796-5p, hsa-miR-381-3p, hsa-miR-526b-5p, hsa-miR-6872-3p, hsa-miR-377-3p, hsa-miR-4487, hsa-miR-3689c, hsa-miR-548c-3p, hsa-miR-4732-3p, hsa-miR-519c-3p, hsa-miR-744-3p,
hsa-miR-5011-5p, hsa-miR-378c, hsa-miR-609, hsa-miR-877-5p, hsa-miR-4654, hsa-miR-548l, hsa-miR-4516, hsa-miR-561-5p, hsa-miR-6873-3p, hsa-miR-454-3p, hsa-miR-328-3p, hsa-miR-3135b, hsa-miR-6868-3p, hsa-miR-5191, hsa-miR-548as-3p, hsa-miR-4644, hsa-miR-205-3p, hsa-miR-376a-5p, hsa-miR-6835-3p, hsa-miR-3144-5p, hsa-miR-1202, hsa-miR-6829-3p, hsa-miR-3611, hsa-miR-486-3p, hsa-miR-153-3p,
hsa-miR-320c, hsa-miR-4525, hsa-miR-4495, hsa-miR-644a, hsa-miR-6134, hsa-miR-6757-3p, hsa-miR-4707-3p, hsa-miR-324-5p, hsa-miR-2467-5p, hsa-miR-16-5p, hsa-miR-6848-5p, hsa-let-7b-5p, hsa-miR-4537, hsa-miR-589-5p, hsa-miR-146a-5p, hsa-miR-3619-5p, hsa-miR-1307-3p, hsa-miR-7159-5p, hsa-miR-2113, hsa-miR-561-3p, hsa-miR-485-5p, hsa-miR-30a-5p, hsa-miR-6742-5p, hsa-miR-6077, hsa-miR-151a-5p,
hsa-miR-4766-3p, hsa-miR-5588-5p, hsa-miR-7106-5p, hsa-miR-488-3p, hsa-miR-192-5p, hsa-miR-222-3p, hsa-miR-4755-5p, hsa-miR-6846-5p, hsa-miR-615-3p, hsa-miR-4652-5p, hsa-miR-6722-3p, hsa-miR-4797-5p, hsa-miR-602, hsa-miR-181d-5p, hsa-miR-4697-5p, hsa-miR-346, hsa-miR-4457, hsa-miR-3662, hsa-miR-6766-5p, hsa-miR-6822-5p, hsa-miR-642b-5p, hsa-miR-1281, hsa-miR-6512-5p, hsa-miR-342-3p, hsa-miR-580-3p,
hsa-miR-548az-5p, hsa-miR-548t-5p, hsa-miR-155-5p, hsa-miR-3130-3p, hsa-miR-5007-5p, hsa-miR-4796-3p, hsa-miR-412-3p, hsa-miR-676-5p, hsa-miR-4680-5p, hsa-miR-4762-5p, hsa-miR-3179, hsa-miR-331-3p, hsa-miR-4699-5p, hsa-miR-372-3p, hsa-miR-520d-5p, hsa-miR-6805-3p, hsa-miR-450a-2-3p, hsa-miR-6748-5p, hsa-miR-448, hsa-miR-19a-3p, hsa-miR-4455, hsa-miR-6500-3p, hsa-miR-664b-3p, hsa-miR-4752, hsa-miR-4251,
hsa-miR-4639-3p, hsa-miR-3183, hsa-miR-3149, hsa-miR-431-5p, hsa-miR-423-3p, hsa-miR-211-5p, hsa-miR-6778-5p, hsa-miR-137-3p, hsa-miR-6780b-5p, hsa-miR-24-3p, hsa-miR-335-5p, hsa-miR-6083, hsa-miR-4638-3p, hsa-miR-3065-5p, hsa-miR-378h

microRNA set: positive regulation of stem cell population maintenance (GO:1902459)
